GO term: protein targeting to vacuole
Species: Xenopus laevis
Database: Gene Ontology annotations
Description: The process of directing proteins towards the vacuole, usually using signals contained within the protein.
Identifier: GO:0006623
Synonyms: protein vacuolar targeting; protein-vacuolar targeting; protein-vacuole targeting; vacuolar protein sorting
Parent terms: is a protein targeting; is a intracellular protein transport; is a vacuolar transport; is a protein localization to vacuole; is a establishment of protein localization to vacuole
Child terms with annotated genes: protein targeting to lysosome (2)
Aspect: biological process
Evidence codes: IEA electronic annotation

Genes annotated directly (3):
- mon1a.L (MON1 homolog A, secretory trafficking associated L homeolog): acts upstream of or within, IEA
- mon1b.S (MON1 homolog B, secretory trafficking associated S homeolog): acts upstream of or within, IEA
- vps41.S (VPS41, HOPS complex subunit S homeolog): acts upstream of or within, IEA

Further genes annotated to more specific terms (2):
m6pr.S, m6pr.L
